Organism: Homo sapiens
Source: Enrichr library Rare Diseases AutoRIF ARCHS4 Predictions
Set type: genes associated with a disease
Resource: https://amp.pharm.mssm.edu/geneshot/

Genes (200):
CNOT3, NELFB, EIF4H, CMTR1, SLC25A10, ATAD3A, RAB5C, ACLY, BSG, MAPKAPK2, UBTF, REXO1, EPHB4, SKIC2, AP1B1, LSS, IRAK1, CALR, MARK2, GATAD2A, SLC27A4, MAN2B1, TRIM25, ILRUN, ERF,
PRKCSH, SENP3, SCAF1, SEC16A, ATXN2L, HNRNPUL1, EEF2, PCYT2, SACK1H, TNIP1, SART1, LRRC59, CCAR2, INTS1, SYMPK, FBXL19, KLF16, CARM1, INCENP, PTPA, SPINDOC, AKT1, CHERP, GTF3C1, KIAA2013,
TKT, SLC39A7, OGFR, UBA1, MAZ, EIF3B, USP19, DLST, RAPGEF1, GANAB, SUPT6H, CERS2, NUCB1, UPF1, CENPB, SMARCD2, SEPTIN9, KDM5C, NACC1, TBC1D9B, RPN1, DHCR7, CDC37, PRPF19, PRRC2A,
NAGLU, NECTIN2, PNPLA6, LONP1, PGAP6, SLC4A2, FLII, ALYREF, USP5, DAZAP1, CORO1B, MTA2, PIEZO1, HYOU1, STIP1, SMG5, PRPF8, CLPTM1, PCNX3, PLCB3, ANAPC2, SLC1A5, AKT1S1, TCF3, GAK,
MYBBP1A, SURF4, NDOR1, TRAF7, DHX37, APH1A, POR, CLUH, ESRRA, HCFC1, SND1, POLRMT, P4HB, RCC2, XAB2, MOGS, NUP210, DDX54, ZDHHC5, ISY1-RAB43, RPS6KA4, WDR1, RAB1B, FURIN, ZNF598,
MGAT4B, PPIF, CCDC71, KHSRP, CAPN1, ATXN7L3, REPIN1, SMPD4, SRRT, SLC7A1, DNM2, LMNB2, CSK, PPP6R1, SEC61A1, THOP1, STRN4, PHRF1, SF3A2, DOT1L, NCLN, LMNB1, CSNK1G2, SDF4, NOP9,
GRINA, SBF1, AP3D1, MGAT1, NFKB2, POLD1, PSMD3, LAMP1, EIF4G1, INPPL1, PDIA4, VARS1, EIF5A, PES1, CAPN15, APEH, BLTP2, TMEM259, TRIM28, ATP13A1, HNRNPL, ETF1, ZNF787, PTBP1, RAVER1,
TAOK2, ILF3, ADRM1, SCRIB, TMEM250, WDR5, FADS2, TTLL12, CHTF8, GCN1, ABCD1, SZRD1, HIRA, GNB2, DCAF15, RAB35, AHCY, U2AF2, PTGES2, AMDHD2, LSR, HTT, BAG6, ZNF865, ISOC2

Gene list: HMG CoA synthetase deficiency
